MYF5 (myogenic factor 5)
Homo sapiens, ChEA3 tissue library, innate immunity

Content: genes co-expressed with the factor in samples of this tissue

Co-expressed genes (300):
OR52X1P, GPR119, CYP11B2, RP3-400B16.2, RP11-11A5.1, RP4-560B9.4, EDN2, MLN, RP11-331H13.1, RP5-908D6.1, TEX36, GSTA6P, MARK2P12, SSX14P, RP11-305E17.4, ENO1P2, PROK1, TAS2R60, RP11-44F14.4, AC079325.5, RP11-576N17.2, AC004754.3, LL0XNC01-116E7.1, POLHP1, AC109631.1,
RP5-1118D24.2, RP5-1053E7.2, AC024067.1, RP11-553D4.2, RP4-791K14.2, ZSCAN10, RP11-91J3.1, CALR3, TSPO2, RP3-422G23.3, OR52H2P, AC083939.1, CTB-20D2.1, AC012671.2, RHAG, ARHGEF33, OR52K1, TREML5P, SNRPBP1, PFKFB1, NHERF4, RP13-210D15.4, RP13-539F13.2, RXFP2, RP11-366I13.3,
GAPDHP32, RFPL3, RP11-211A18.2, MTND2P26, RPL12P28, RP11-1E11.1, HBG2, OR51R1P, RP5-1107A17.2, GAPDHP33, RNASE3, RBP7, CTD-3187F8.15, RHCE, RP11-75L1.6, PRNT, KRT23, RP11-576C12.1, HP, HMGB1P24, RPL38P1, MTARC1, TAS2R63P, NDUFB4P1, RP11-793I11.1,
RP11-452J6.2, AC009303.3, RP11-240E2.2, TEX14BP, CXCR2, RP11-605P22.1, TSPAN2, VGLL1, RP11-723O4.6, RP11-294C11.1, RPL7P35, TMA16P1, RPS15AP27, EPHX3, RP11-673D15.8, PADI4, RNASE2, TMPRSS5, RP4-593M8.1, S100A12, RP3-369A17.6, CTD-2381F24.1, KLF14, DEFT1P2, RP11-438P9.2,
GTF3AP5, ASB9, AC004893.10, RP11-106E7.1, RPL3P10, CIMAP1A, COX5BP3, PLBD1, CTD-2165H16.3, CEP57L1P1, CYCSP20, ZSWIM2, RP11-57K17.1, S100A8, RP11-83A24.1, BNIP5, SSR4P1, HAL, CMTM2, RP11-115L11.1, COX6CP18, RP3-509L4.3, RP11-665E10.1, IGHV4OR15-8, VNN3P,
MYL4, DPEP3, GCA, RP11-487I5.4, S100A9, CTD-3214H19.16, ZBTB8OSP1, OR56B3P, RP4-576H24.2, CTD-2537I9.19, ST13P15, RP11-113C12.2, AC007041.2, LTB4R, TSPAN16, CDCA4P4, KRT18P9, MIX23P3, GOLGA5P1, AHSP, RP11-295P9.2, RP11-529A4.12, RP11-925D8.3, SLC35A1, PNMA5,
RPH3A, NFE2, FPR1, RP11-44N21.2, BST1, RP11-18B3.2, OR7E145P, RPL34P21, MTMR11, FCN1, HMGA1P2, F5, MSRB1, CD1D, TRPV5, LGALS12, RP11-85L21.5, GCNT1P4, CLEC12A, CATSPER3, RP11-383J24.2, MNDA, SIRPB1, KCTD9P5, AC096582.8,
MIX23P1, PTGER4P3, FBXL5, TNFRSF10C, PLPP7, CBX5P1, C19orf38, NINJ2, HTR5BP, IQCF2, AL590762.10, TAS2R38, VNN2, CTC-312O10.2, ICAM3, OR7E149P, DGAT2, CIDEB, RP11-328J14.2, RP11-632C17__A.1, HBD, S100Z, RP11-271C24.3, AC140076.1, AC013262.1,
AKR7A3, RAB37, ROPN1L, TESC, GTF3AP2, NRADDP, TMEM174, SUMO1P1, PDSS1P1, RETN, RGS2, HACD4, CATSPER1, RNF7, FMO5, BAIAP2L2, ICAM2, OR10J2P, PTGER4P2, LILRA2, BET1P1, UPK3A, HBB, CRISP3, IRAG1,
AC112497.1, DENND10, WNT8B, RP11-478C1.8, RP11-326A13.3, KCNH3, LILRA1, OR52K3P, SIGLEC22P, RP1-130G2.1, COX7CP1, NIP7P2, CFP, GUCY2GP, RP11-303G3.6, MTCYBP23, ARRDC1, CA3, CEACAM4, CYCSP34, CROCC2, TMEM254, HNRNPA1P76, DCAF13P1, DNTTIP1,
ACSBG2, AC007906.1, NLRP12, SLC46A2, PDE4DIPP4, CSTA, ZBED11, GYPB, MT1XP1, TGM4, P2RY13, CD55, TMEM71, KL, FAAH, SKIC8, SELL, RNF7P1, F12, AL022237.3, RAB3D, KB-1582A10.1, RP11-93L14.1, EPOR, AP004290.1,
ASGR1, TRAJ43, RP11-123C21.1, HEBP2, EPB42, CMTM7, TMEM205, PGLYRP1, RP5-882O7.1, CA1, TSEN34, CDA, MPP7, C1orf162, PUDP, SIRPD, COMMD9, CDH26, CARS2, TFDP3, SLC24A4, TLR5, OXLD1, CORO1A, GYG1
